Organism: Bos taurus
Source: Gene Ontology annotations
Aspect: biological process
Evidence codes: IEA electronic annotation

Genes annotated directly (1):
- SLC1A1 (solute carrier family 1 member 1): involved in, IEA

Further genes annotated to more specific terms (1):
SLC1A3

GO term: D-aspartate transmembrane transport
The process in which D-aspartate, the D-enantiomer of the anion of (2R)-2-aminobutanedioic acid  is transported across a lipid bilayer, from one side of a membrane to the other, by means of some agent such as a transporter or pore.
Identifier: GO:0070777
Parent terms: is a aspartate transmembrane transport; is a D-amino acid transport
Child terms with annotated genes: D-aspartate import across plasma membrane (2)
